D-alanine biosynthetic process
Escherichia coli K-12, Gene Ontology annotations

The chemical reactions and pathways resulting in the formation of D-alanine, the D-enantiomer of the amino acid alanine, i.e (2R)-2-aminopropanoic acid.

Identifier: GO:0030632
Synonyms: D-alanine anabolism; D-alanine biosynthesis; D-alanine formation; D-alanine synthesis
Parent terms: is a alanine biosynthetic process; is a non-proteinogenic amino acid biosynthetic process
Aspect: biological process
Evidence codes: IBA biological aspect of ancestor; IEA electronic annotation; IMP mutant phenotype

Genes annotated directly (5):
- alaA (glutamate--pyruvate aminotransferase AlaA): involved in, IMP PMID:20729367; IBA
- alaC (glutamate--pyruvate aminotransferase AlaC): involved in, IMP PMID:21597182; IBA
- dadX (alanine racemase 2): involved in, IEA; IBA
- alr (alanine racemase 1): acts upstream of or within, IMP PMID:11267762; IMP PMID:4594607 | involved in, IEA; IBA
- avtA (valine--pyruvate aminotransferase): involved in, IMP PMID:20729367
